Organism: Danio rerio
Source: Alliance of Genome Resources disease annotations
Evidence codes: IEA electronic annotation

Associated genes (1):
- ikzf2 (IKAROS family zinc finger 2): implicated via orthology, IEA based on IKZF2 (Hsa)

Disease: immunodysregulation with variable immunodeficiency and autoimmunity
An immune system disease characterized by variable manifestations ranging from immunodeficiency, including recurrent respiratory infections and chronic fungal or viral infections often associated with lymphopenia and hypogammaglobulinemia, to features of a primary immune regulatory disorder, including autoimmunity, autoinflammation, lymphoproliferation, systemic lupus erythematosus, and EBV-associated hemophagocytic lymphohistiocytosis, that has material basis in putative loss-of-function mutation in the IKZF2 gene on chromosome 2q34.
Identifier: DOID:0070797
Synonyms: IMDIA; immunodysregulation with variable immunodeficiency and autoimmunity
Parent terms: is a autosomal dominant disease; is a autosomal recessive disease; is a immune system disease
